Organism: Gallus gallus
Source: Gene Ontology annotations
Aspect: biological process
Evidence codes: IEA electronic annotation

Genes annotated directly (1):
- HDAC1 (histone deacetylase 1): involved in, IEA

GO term: fungiform papilla formation
The developmental process pertaining to the initial formation of a spongiform papilla from unspecified parts. The fungiform papilla is a mushroom-shaped papilla of the tongue.
Identifier: GO:0061198
Parent terms: is a anatomical structure formation involved in morphogenesis; part of fungiform papilla morphogenesis
